GO term: extrinsic component of external side of plasma membrane
Species: Mus musculus
Database: Gene Ontology annotations
Description: The component of a plasma membrane consisting of gene products and protein complexes that are loosely bound to its external surface, but not integrated into the hydrophobic region.
Identifier: GO:0031232
Synonyms: extrinsic to external leaflet of plasma membrane
Parent terms: is a extrinsic component of plasma membrane; part of external side of plasma membrane
Aspect: cellular component
Evidence codes: IEA electronic annotation; ISO sequence orthology

Genes annotated directly (2):
- Apoe (apolipoprotein E): located in, ISO
- Arsa (arylsulfatase A): located in, ISO; IEA
